SST+ DNAJC14+ Layer 5-6 GABAergic Neuron CL0000617
Homo sapiens, Enrichr library Azimuth Cell Types 2021

Set type: marker genes of a cell type
Resource: https://azimuth.hubmapconsortium.org/

Genes (10):
- DNAJC14 (DnaJ heat shock protein family (Hsp40) member C14)
- FBN2 (fibrillin 2)
- GPR149 (G protein-coupled receptor 149)
- HGF (hepatocyte growth factor)
- ITGA1 (integrin subunit alpha 1)
- LRRC4C (leucine rich repeat containing 4C)
- PLCE1 (phospholipase C epsilon 1)
- PTPRK (protein tyrosine phosphatase receptor type K)
- SST (somatostatin)
- TRPC5 (transient receptor potential cation channel subfamily C member 5)
